Disease: paroxysmal nonkinesigenic dyskinesia 3
Species: Caenorhabditis elegans
Database: Alliance of Genome Resources disease annotations
Description: A dystonia characterized by epilepsy and attacks of dystonic or choreathetotic movements, which may coexist or occur singly, that has material basis in heterozygous mutation in the KCNMA1 gene on chromosome 10q22.
Identifier: DOID:0070442
Synonyms: generalized epilepsy and paroxysmal dyskinesia; GENERALIZED EPILEPSY-PAROXYSMAL DYSKINESIA SYNDROME; generalized epilepsy with paroxysmal dyskinesia; GEPD; paroxysmal nonkinesigenic dyskinesia 3 with or without generalized epilepsy; PNKD3
Parent terms: is a autosomal dominant disease; is a choreatic disease; is a generalized epilepsy; is a dystonia
Evidence codes: IEA electronic annotation

Associated genes (1):
- slo-1 (BK channel;Calcium-activated potassium channel slo-1): implicated via orthology, IEA based on KCNMA1 (Hsa), slo (Dme)
